# Norovirus Hu/Norwalk/10183/2009/VNM capsid protein VP1 (gene: VP1)

Organism: Homo sapiens
Source: Enrichr library Virus-Host PPI P-HIPSTer 2020
Set type: human proteins that interact, or are predicted to interact, with a virus or viral protein
Resource: http://phipster.org/

Genes (53):
YWHAG, B2M, YWHAB, LGALS1, HLA-A, EP300, GRB2, TRIM21, CD8A, THBS1, CSNK2A1, STAT3, RELA, GRK2, EGFR, SRC, PSMB6, AP2A1, PSMB9, TRIB3, YWHAE, UBC, YWHAZ, ATM, YWHAH,
MSN, PIK3R1, ENO1, HSPA5, NPM1, NFKB1, BRCA1, FN1, EZR, SQSTM1, ITGA4, IGSF8, UBD, ERBB2, TARS1, APP, STAT1, LILRB1, CDK2, YWHAQ, TERF2, VCAM1, SUMO1, CTNNB1, SUMO2,
TERF1, ERBB3, SFN
